Relations of Homo sapiens PAXIP1 in MSigDB transcription factor motif sets, through Pathway Commons

PAXIP1 has its expression controlled by ZNF384.